# mitochondrial respiratory chain complex assembly

Organism: Canis lupus familiaris
Source: Gene Ontology annotations
Aspect: biological process
Evidence codes: IBA biological aspect of ancestor; IEA electronic annotation

The aggregation, arrangement and bonding together of a set of components to form a mitochondrial respiratory chain complex or between respiratory chain complexes to form high-order structures.

Genes annotated directly (5):
- CHCHD4 (coiled-coil-helix-coiled-coil-helix domain containing 4): involved in, IEA
- CHCHD7 (coiled-coil-helix-coiled-coil-helix domain containing 7): involved in, IBA; IEA
- SAMM50 (SAMM50 sorting and assembly machinery component): involved in, IEA
- A0A8I3Q4Z2: involved in, IBA; IEA
- AIFM1 (apoptosis inducing factor mitochondria associated 1): involved in, IEA

Further genes annotated to more specific terms (100):
NDUFA13 COA7 RAB5IF ATPAF2 COA4 A0A8I3P1Q5 OXA1L LOC106559685 CMC1 NDUFAF7 A0A8I3Q5E4 LOC100684432 UQCC6 NDUFAF3 UQCC3 A0A8I3NJ75 A0A8I3MRG3 SCO2 UQCC2 BCS1L NDUFAF6 ND6 ND1 TMEM126B LOC611528
COX16 A0A8I3S1K0 OCIAD2 HIGD1C NDUFAF5 A0A8I3PDY2 SDHAF4 A0A8I3MLJ4 NDUFS8 FASTKD3 ND5 CCDC56 HIGD2A A0A8I3NF47 ECSIT ND4 NUBPL NDUFS5 LOC119877695 NDUFAF4 DMAC1 COA8 A0A8I3NJN4 TMEM126A FOXRED1
ND2 TIMMDC1 COA1 SDHAF2 COX17 A0A8I3NVJ4 COX7A1 NDUFAF8 LOC119878191 NDUFAF2 A0A8I3PDM7 COX7A2L CEP89 SDHAF1 ATP23 ATP5F1D FMC1 LYRM7 HIGD1B LYRM2 NDUFA6 SCO1 TTC19 ATPAF1 UQCC1
NDUFAF1 LOC119863903 A0A8I3NSN2 SMIM20 COX11 DMAC2 COX18 SURF1 LOC100688040 NDUFS1 NDUFB2 UQCC4 COX20 SLC25A33 NDUFS7 NDUFB3 NDUFS4 TMEM223 A0A8I3NPM4 TIMM21 COX7A2 MTLN NDUFS2 A0A8I3Q729 A0A8I3P0U7

Identifier: GO:0033108
Parent terms: is a protein-containing complex assembly; part of mitochondrion organization
Child terms with annotated genes: mitochondrial respiratory chain complex I assembly (39); mitochondrial proton-transporting ATP synthase complex assembly (7); mitochondrial respiratory chain complex IV assembly (26); mitochondrial respiratory chain complex III assembly (14); mitochondrial respiratory chain complex II assembly (4); mitochondrial respirasome assembly (16)
